Organism: Homo sapiens
Source: ChEA3 tissue library, cervix
Content: genes co-expressed with the factor in samples of this tissue

Co-expressed genes (300):
ABHD17AP5, NUS1P4, RP11-347H15.6, RP11-638O6.1, CIBAR1P1, FAM90A22, PRAMEF2, KRT126P, RP11-379I19.2, RP11-684B2.5, BPIFB3, CCNQP2, MTATP6P14, DSTNP5, RP11-51C14.1, SOD1P2, MEAF6P1, DUX4L35, RP11-305F5.2, ADGRG7, RP11-680E19.2, HSBP1P2, KPLCE, ZNF861P, NUS1P3,
NANOGNBP1, KRT79, RP5-1170D6.1, RP11-278L15.7, LL0XNC01-116E7.5, RPL12P40, RP11-415D17.1, SUMO2P7, RP11-386M24.5, RP11-7F18.1, PNMA3, C1DP3, AC009238.6, CBX1P3, RP11-529J17.1, CYP2A13, AP003385.2, LA16C-13E4.3, SETP15, RP11-329N22.2, BNIP3P8, RP11-283C24.2, RP11-384C12.1, RP4-742C19.12, PTP4A1P4,
SIRPAP1, FAM90A5, CDC42P6, PNMA6B, RP11-336N8.4, BTF3P10, IL36B, OR7E89P, EI24P2, DDX4, RP11-497K15.1, RP3-509I19.1, RBM17P4, FAM90A14, KRT19P2, GGTLC3, SPATA31A5, RP1-288M22.1, KRT19P1, AF146191.1, BMS1P13, RP11-123J14.1, AJAP1, SPATA31A1, GPR150,
AC007919.18, ISM2, PLGLA, RP11-369K17.2, THAP12P3, C12orf42, PRR18, FST, HNRNPA1P73, HMGN2P21, PTPN20CP, CLIC1P1, PAQR9, FAM90A15, RP3-522P13.2, FN1, HNRNPA1P26, AC012493.1, ZFYVE9P1, PGAM1P10, FAM170A, NETO1, RP13-75G22.1, LINC00266-2P, MTND5P9,
EIF1P5, ARRDC4, KHSRPP1, IMMP1LP2, OR5K2, CALM2P1, ZNF705B, IGKV1OR9-1, MRGPRX4, NKX1-2, CTC-550M4.1, RP11-301G21.1, YWHAZP7, PCDHGC5, RPS17P14, RP11-218E15.1, QRFPR, HAS2, RP11-678D18.1, HMGA2, CYGB, MATN3, KCNQ5, ASIC2, RP11-536P16.5,
SETSIP, CTD-3105H18.4, RP11-288G3.4, CTAGE12P, CCND1, KRTAP4-8, RARRES2P4, RP11-810K23.10, LRRC8C, CICP26, BNIP3P17, PTHLH, ITGA6, LACTBL1, YR211F11.2, INPP4B, RP11-478C6.6, OVOL2, KRTAP17-1, RP11-259G18.2, RP11-129H15.4, MRPL30P1, ANKRD20A10P, FBXL21P, ARHGAP42P2,
AP000445.1, PIGUP1, GJB2, RPL7P54, EMP1, CST6, RP3-323B6.1, CTAGE9, PDCL3P3, NIFKP1, FAM3C2P, PPIL1P1, PPATP1, TCEAL6, ARHGAP29, CNTN1, AC005336.4, EVA1A, DCBLD2, KCTD8, PROKR2, LAMA3, SNX6P1, CNN2P1, RP11-1033H12.3,
RP11-267C16.2, RP11-846F4.11, SETD6P1, NPBWR1, SORCS3, AC006026.9, ESX1, HSD17B3, AC008522.1, PSMC1P9, FGF5, TRNP1, PSPC1P2, FLRT2, PCDHGC3, RP11-344N17.9, MBOAT2, ADH5P2, AC087762.1, RP11-598D12.5, CDHR1, CTD-2195M15.1, RPL7AP28, DDX18P6, EDNRA,
CD109, HES5, OR7E160P, FAM3C, SLITRK6, AC004019.10, AC254560.1, OXGR1, AC125238.2, PCDHGB5, NEFHP1, LHX1, PHYHIPL, ACTN4P1, NET1, MYO1B, ATP6V1G1P3, RSPO4, PRNP, RP11-471N19.1, HAUS1P2, FERMT1, PAK2, PCDHA11, MYH7,
HNRNPH1P2, GPAT2, VN1R76P, ARL4C, DUX4L34, MYL12AP1, RP11-195C7.3, CNTNAP3P2, LDHAP5, DKK1, BCRP4, EMB, MAGEE1, ZNF878, KLRG2, AMIGO2, RP13-238N7.2, PCDHAC1, BEX2, CDH1, CDH3, GYG1P3, SERPINB2, MRPL2P1, TBX18,
RP11-760D2.7, HMGN1P37, AL513122.1, RP11-72M10.8, ZNF354C, MT1HL1, IGFBPL1, STK24P1, APCDD1L, ETS1, ELAVL2, RAB1C, RASL11B, RP11-3J11.1, TGFBI, COL22A1, EEF1A1P21, EEF1A1P40, PLEKHA3P1, EIF5A2, ZNF730, CTSV, LPAR3, IL17D, HTR1B,
TGFA, CDC50B, NTM, THBS1, TNIK, SOX9, VSTM2L, HS3ST3A1, PALM2AKAP2, GABRA5, LRATD1, BUD13P1, NAP1L4P2, TRIM51JP, CDS1, CAMK2N1, EFNB2, RP11-295P22.2, EIF3IP1, RPL7L1P8, HNRNPA1P63, CGB8, P2RY2, F3, VDAC1P1

Transcription factor: MYF6 (myogenic factor 6)
